# Ramon syndrome

Organism: Homo sapiens
Source: GenCC gene-disease validity submissions

Genes (1):
- ELMO2 (engulfment and cell motility 2): supportive (autosomal recessive, Orphanet) PMID:29095483

Identifier: MONDO:0009954
